Organism: Bos taurus
Source: Gene Ontology annotations
Aspect: molecular function
Evidence codes: IEA electronic annotation; ISS sequence or structural similarity

Genes annotated directly (4):
- ACHE (acetylcholinesterase): enables, IEA
- CHRND (cholinergic receptor nicotinic delta subunit): contributes to, IEA
- CHRNB2 (cholinergic receptor nicotinic beta 2 subunit): enables, IEA
- CHRNA7 (cholinergic receptor, nicotinic, alpha 7): enables, ISS

GO term: acetylcholine binding
Binding to acetylcholine, an acetic acid ester of the organic base choline that functions as a neurotransmitter, released at the synapses of parasympathetic nerves and at neuromuscular junctions.
Identifier: GO:0042166
Parent terms: is a cation binding
